Organism: Homo sapiens
Source: Harmonizome dataset Tabula Sapiens Gene-Cell Associations
Set type: cell type
Association: gene-cell type associations by differential expression of gene across cell types
Measurement: gene expression by RNA-seq

Genes (100):
- KLRC2 (killer cell lectin like receptor C2)
- KIR2DS4 (killer cell immunoglobulin like receptor, two Ig domains and short cytoplasmic tail 4 (gene/pseudogene))
- TNFSF14 (TNF superfamily member 14)
- CCL5 (C-C motif chemokine ligand 5)
- CD160 (CD160 molecule)
- KLRC3 (killer cell lectin like receptor C3)
- KLRD1 (killer cell lectin like receptor D1)
- AKAP5 (A-kinase anchoring protein 5)
- ACTRT3 (actin related protein T3)
- GNLY (granulysin)
- FASLG (Fas ligand)
- HSPA6 (heat shock protein family A (Hsp70) member 6)
- KIR2DL4 (killer cell immunoglobulin like receptor, two Ig domains and long cytoplasmic tail 4)
- SH2D1B (SH2 domain containing 1B)
- FCRL6 (Fc receptor like 6)
- ADRB1 (adrenoceptor beta 1)
- SLA2 (Src like adaptor 2)
- ZFAND2A (zinc finger AN1-type containing 2A)
- IFNG (interferon gamma)
- DNAJB4 (DnaJ heat shock protein family (Hsp40) member B4)
- AREG (amphiregulin)
- GFI1 (growth factor independent 1 transcriptional repressor)
- PTPN22 (protein tyrosine phosphatase non-receptor type 22)
- GZMH (granzyme H)
- NUGGC (nuclear GTPase, germinal center associated)
- TBX21 (T-box transcription factor 21)
- TMIGD2 (transmembrane and immunoglobulin domain containing 2)
- IKZF2 (IKAROS family zinc finger 2)
- NMUR1 (neuromedin U receptor 1)
- GZMB (granzyme B)
- KLRC4 (killer cell lectin like receptor C4)
- XCL2 (X-C motif chemokine ligand 2)
- SAMD3 (sterile alpha motif domain containing 3)
- ABCB1 (ATP binding cassette subfamily B member 1)
- PARP8 (poly(ADP-ribose) polymerase family member 8)
- SLFN12L (schlafen family member 12 like)
- DAPK2 (death associated protein kinase 2)
- DNAJB1 (DnaJ heat shock protein family (Hsp40) member B1)
- SCML4 (Scm polycomb group protein like 4)
- LYAR (Ly1 antibody reactive)
- JAKMIP1 (janus kinase and microtubule interacting protein 1)
- LDLRAD4 (low density lipoprotein receptor class A domain containing 4)
- CRTAM (cytotoxic and regulatory T cell molecule)
- DEDD2 (death effector domain containing 2)
- DUSP2 (dual specificity phosphatase 2)
- YPEL1 (yippee like 1)
- GPR18 (G protein-coupled receptor 18)
- CACYBP (calcyclin binding protein)
- CD7 (CD7 molecule)
- KRT86 (keratin 86)
- KIR2DL1 (killer cell immunoglobulin like receptor, two Ig domains and long cytoplasmic tail 1)
- CD96 (CD96 molecule)
- HSPA1A (heat shock protein family A (Hsp70) member 1A)
- PPP2R2B (protein phosphatase 2 regulatory subunit Bbeta)
- FSD1 (fibronectin type III and SPRY domain containing 1)
- SYTL3 (synaptotagmin like 3)
- CXCR6 (C-X-C motif chemokine receptor 6)
- PIK3R1 (phosphoinositide-3-kinase regulatory subunit 1)
- DTHD1 (death domain containing 1)
- PDE3B (phosphodiesterase 3B)
- DOK2 (docking protein 2)
- XCL1 (X-C motif chemokine ligand 1)
- CYTIP (cytohesin 1 interacting protein)
- HSP90AA1 (heat shock protein 90 alpha family class A member 1)
- LAX1 (lymphocyte transmembrane adaptor 1)
- TNFRSF9 (TNF receptor superfamily member 9)
- GPR171 (G protein-coupled receptor 171)
- ZNF331 (zinc finger protein 331)
- PYHIN1 (pyrin and HIN domain family member 1)
- GNGT2 (G protein subunit gamma transducin 2)
- HSPA1B (heat shock protein family A (Hsp70) member 1B)
- DNAJA1 (DnaJ heat shock protein family (Hsp40) member A1)
- TNIP3 (TNFAIP3 interacting protein 3)
- ITGA1 (integrin subunit alpha 1)
- HSPA1L (heat shock protein family A (Hsp70) member 1 like)
- CXCR4 (C-X-C motif chemokine receptor 4)
- SH2D2A (SH2 domain containing 2A)
- OXNAD1 (oxidoreductase NAD binding domain containing 1)
- MPHOSPH9 (M-phase phosphoprotein 9)
- TIGIT (T cell immunoreceptor with Ig and ITIM domains)
- SOCS1 (suppressor of cytokine signaling 1)
- CLNK (cytokine dependent hematopoietic cell linker)
- HSPH1 (heat shock protein family H (Hsp110) member 1)
- ARRDC3 (arrestin domain containing 3)
- BTG1 (BTG anti-proliferation factor 1)
- ARL14EPL (ARF like GTPase 14 effector protein like)
- TXK (TXK tyrosine kinase)
- PTPN4 (protein tyrosine phosphatase non-receptor type 4)
- GPR65 (G protein-coupled receptor 65)
- CD8B (CD8 subunit beta)
- HERC5 (HECT and RLD domain containing E3 ubiquitin protein ligase 5)
- PTGER2 (prostaglandin E receptor 2)
- CCL4 (C-C motif chemokine ligand 4)
- RUNX3 (RUNX family transcription factor 3)
- GPR174 (G protein-coupled receptor 174)
- SLAMF7 (SLAM family member 7)
- NCAM1 (neural cell adhesion molecule 1)
- ZFYVE28 (zinc finger FYVE-type containing 28)
- CD69 (CD69 molecule)
- PELO (pelota mRNA surveillance and ribosome rescue factor)

Gene list: Prostate-cd8b-positive nk t cell
cd8b-positive nk t cell from prostate associated with unmapped (Tabula Sapiens)
